Top 500 downregulated genes in human nasal epithelial cells with SARS-CoV-2 infection (Mutant, 8 hpi) from GEO GSE162131
Homo sapiens, Enrichr library COVID-19 Related Gene Sets 2021

Study: GSE162131
Set type: gene sets from coronavirus studies: infection signatures, host interactors and screen hits
Resource: https://maayanlab.cloud/covid19/

Genes (437):
AADACL2, ABCA1, ABCA5, ABCG2, ABTB1, ACACB, ACKR3, ACSF2, ACSM3, ACSS1, ADCY2, ADGRL3, ADGRV1, ADH1B, ADH1C, ADHFE1, ADM2, AIF1L, AIG1, ALDH1L2, ALDH2, ALDH6A1, ALPK1, ANK3, ANKRD10,
ANKRD12, APOL6, ARHGAP20, ASNS, ATF3, ATF4, ATM, ATP10B, ATP13A4, ATP6V0A4, ATXN3, BAMBI, BCAS3, BCAT1, BCL2, BCL2L11, BEND6, BEX2, BLTP1, BMP3, BNIP3, BTN3A1, BTN3A2, BTN3A3, C1QTNF6,
C1R, C1S, C4B, CACHD1, CALCOCO1, CAPN9, CAVIN2, CBS, CBX7, CCNG2, CCNL2, CCPG1, CD27, CDK19, CEBPG, CECR2, CEP290, CEP68, CERS4, CFAP69, CFTR, CGNL1, CH25H, CHAC1, CHD6,
CHL1, CHRNA7, CIITA, CLIC4, CLK1, CNTNAP3B, COA5, COL4A5, COL5A2, COLGALT2, COXFA4L2, CPAMD8, CPE, CPT1A, CREBRF, CSMD1, CTSF, CUZD1, CXCL5, CYB5R5, DACT2, DDIT3, DDR2, DDX17, DENND5A,
DGLUCY, DHRS3, DIP2C, DKK3, DLL1, DNAH5, DNAJA4, DNAJC4, DNASE2, DPYD, DRC11, DSCAML1, DTNA, EIF1, EIF2S2, EIF4A2, ELMOD3, ENOSF1, EPB41, EPHX2, ERMAP, ERP29, EXOC4, F8, FAM107B,
FAM111A, FAM20A, FAM219B, FAXDC2, FBXO32, FBXO34, FGFR2, FHOD3, FMO1, FMO4, FNIP1, FOXN3, FOXO4, FRK, FTL, GABARAPL1, GALNT13, GARNL3, GATM, GDF15, GGT2P, GK, GLRX5, GNG7, GOLGA6L9,
GOLGA8O, GOLGA8Q, GPR155, GPRASP1, GPRASP2, GPRC5B, GPT2, GPX8, GREB1, GTF2IRD2, GTF2IRD2B, GUCY1A2, HBP1, HECW2, HEMK1, HERC1, HERPUD1, HHAT, HMCN1, HTATIP2, IFRD1, IGIP, IL11RA, IMMP2L, ING4,
INPP5D, INSR, INTU, ITGA7, ITPR1, IVNS1ABP, JDP2, JMY, KCNE3, KCNF1, KCNH1, KCNJ1, KCTD7, KHDC4, KIAA0232, KIAA2012, KIT, KITLG, KLHL24, KRT15, L3MBTL1, LBH, LIFR, LMCD1, LNX1,
LOC102723475, LOC102724560, LRIG1, LRIG3, LRRC37A, LRRC37A2, LSAMP, LURAP1L, LYN, MACROD2, MANBA, MAP1LC3B, MAPK10, MARF1, MATN2, MBD6, MBTD1, MCCC1, MECOM, MEGF11, MGAM, MKRN1, MMP19, MPP2, MR1,
MTHFD2, MXI1, MYLIP, N4BP2L2, NAALADL2, NAIP, NAV1, NBEA, NBPF11, NBPF14, NBPF26, NCKAP5, NCOA7, NKD1, NKTR, NMRK1, NPIPA7, NPIPA8, NPIPB4, NR1D2, NR3C2, NSUN7, NUCB2, NUPR1, NWD1,
OGT, OPHN1, PAMR1, PANX2, PARD3B, PBXIP1, PCBP2, PCED1A, PCK2, PCMTD1, PCMTD2, PDCD1LG2, PELI2, PEX6, PGPEP1, PHF1, PHGDH, PHKB, PHYKPL, PIGR, PIK3AP1, PIK3IP1, PIP5KL1, PLCB4, PLCG2,
PLPP3, PMAIP1, PNRC1, POFUT2, POU2AF1, PPARA, PPIP5K2, PPM1K, PPP1R9A, PRR5L, PRSS16, PSAT1, PTGER4, PTPRM, PUM2, PUS10, PYCR1, PYROXD2, RAB26, RAD51B, RALGAPA2, RARB, RBMS3, RCBTB1, RCN1,
REL, RFX3, RGL2, RHBDL1, RIC3, RIT1, RNASEL, RNF213, RORA, RPS6KA2, RPS6KA5, RSL24D1, RSRP1, SAMD9L, SCN2B, SEC31B, SEL1L3, SEMA3C, SEMA6D, SHMT2, SIX4, SLC10A5, SLC1A4, SLC1A5, SLC25A36,
SLC28A3, SLC2A12, SLC2A5, SLC35A3, SLC35F5, SLC40A1, SLC46A3, SLC6A16, SLC6A9, SLC7A2, SLC7A7, SLC9A9, SLIT3, SMIM10L2A, SMYD3, SP100, SPARCL1, SPDYE2, SPDYE2B, SPDYE6, SPEF2, SPIN3, SPRR2D, SPRR2E, SPRR2F,
SPRY3, SREK1, STAT2, STC2, STX7, SULF1, SVOPL, SYNE1, SYNPO2, TAF1D, TBC1D16, TBC1D5, TBCK, TCEA3, TCP11L2, TESK2, TFRC, TGFB2, TGFBI, TGIF1, TIA1, TLR5, TMEM116, TMEM150C, TMEM260,
TNFSF15, TNNT3, TOP1MT, TP53BP1, TRANK1, TRIM22, TRIM45, TRIM66, TRIQK, TRPV6, TSHZ2, TTC14, TTC21B, TTC28, TTC39B, TTLL1, TTLL9, TUBE1, TXLNB, UBA7, UGT1A5, UGT1A7, UGT2A1, ULBP1, USP49,
UTRN, VNN3P, VPS13B, VPS16, VPS41, VPS8, WDR19, WDR48, WNT5A, WSB1, XAF1, XPOT, YPEL2, ZBTB20, ZBTB21, ZBTB40, ZC3H12C, ZCWPW1, ZFAND5, ZFP14, ZFYVE26, ZKSCAN1, ZNF135, ZNF248, ZNF266,
ZNF300, ZNF483, ZNF512, ZNF532, ZNF555, ZNF577, ZNF75D, ZNF766, ZNF827, ZNF84, ZNF862, ZSWIM6
